Organism: Homo sapiens
Source: Enrichr library Jensen TISSUES
Set type: genes or proteins expressed in a tissue or cell type
Resource: http://tissues.jensenlab.org/

Genes (19):
- GATA5 (GATA binding protein 5)
- CTU1 (cytosolic thiouridylase subunit 1)
- HK3 (hexokinase 3)
- UBR2 (ubiquitin protein ligase E3 component n-recognin 2)
- GNS (glucosamine (N-acetyl)-6-sulfatase)
- MBD5 (methyl-CpG binding domain protein 5)
- ATP6V0A1 (ATPase H+ transporting V0 subunit a1)
- MAGOHB (mago homolog B, exon junction complex subunit)
- OPRPN (opiorphin prepropeptide)
- OXCT1 (3-oxoacid CoA-transferase 1)
- BIN3 (bridging integrator 3)
- TRHDE (thyrotropin releasing hormone degrading enzyme)
- CTU2 (cytosolic thiouridylase subunit 2)
- CAMKMT (calmodulin-lysine N-methyltransferase)
- MEF2B (myocyte enhancer factor 2B)
- NR1D1 (nuclear receptor subfamily 1 group D member 1)
- RPL7 (ribosomal protein L7)
- RAN (RAN, member RAS oncogene family)
- ABR (ABR activator of RhoGEF and GTPase)

Gene list: Tassel
